Organism: Canis lupus familiaris
Source: Gene Ontology annotations
Aspect: cellular component
Evidence codes: IEA electronic annotation

Genes annotated directly (1):
- MMP2 (matrix metallopeptidase 2): part of, IEA

Further genes annotated to more specific terms (3):
- SERPINA5 (serpin family A member 5)
- SERPINB6 (serpin family B member 6)
- SERPINE1 (serpin family E member 1)

GO term: protease inhibitor complex
A heterodimeric protein complex that contains a protease inhibitor and a protease; formation of the complex inhibits protease activity.
Identifier: GO:0097179
Parent terms: is a peptidase inhibitor complex
Child terms with annotated genes: serine protease inhibitor complex (3)
